microRNA set: hsa-mir-335
Species: Homo sapiens
Database: miEAA, NPInter mature

microRNAs (8):
- hsa-miR-433-3p
- hsa-miR-299-3p
- hsa-miR-491-3p
- hsa-miR-138-2-3p
- hsa-miR-103a-2-5p
- hsa-miR-135b-5p
- hsa-miR-485-3p
- hsa-miR-670-5p
